# C-8 sterol isomerase activity

Organism: Dictyostelium discoideum
Source: Gene Ontology annotations
Aspect: molecular function
Evidence codes: IBA biological aspect of ancestor; ISS sequence or structural similarity

Catalysis of the reaction: fecosterol = episterol.

Genes annotated directly (2):
- ebp (hypothetical protein): enables, ISS; IBA
- erg2 (C-8 sterol isomerase): enables, ISS

Identifier: GO:0000247
Synonyms: delta-8-delta-7 sterol isomerase activity
Parent terms: is a intramolecular oxidoreductase activity, transposing C=C bonds
